Organism: Homo sapiens
Source: Harmonizome dataset Phosphosite Textmining Biological Term Annotations
Set type: biological term
Association: protein-biological term associations by occurrence of biological term in abstracts of publications describing phosphosite on protein
Measurement: association by text-mining

Genes (167):
STK3, MAP4, BRSK2, ZWINT, CREB1, DYNC1I1, BUB1B, CDKN1B, NTRK2, CENPA, TAGLN, MAPRE3, HTT, DIAPH2, DISC1, ATG5, AURKB, KIF11, DIAPH3, KLC1, STIM1, CLASP2, MID1, PRC1, CDK1,
CDCA8, IRF3, AKT1, SQSTM1, PRKAA1, TIAM2, RALA, AAK1, ITPKA, DCX, GTSE1, NDE1, CKAP2, DPYSL2, NUSAP1, RAB3IP, MTOR, TUBB2B, EGFR, STK11, GYS1, AXIN1, DCTN6, H3C1, CPAP,
MAP2, MARK3, PI4KB, CHEK2, NF2, GRIN2A, BIRC5, EIF2B5, PANX2, RPS6, STK24, PPP2CA, STK38, TPT1, EIF2S1, TUBB, CHEK1, TUBB3, RASGRF2, KNL1, NDC80, PPP1CA, TRIP10, LATS2, DYNLT1,
BAD, MAPK1, NEDD1, WASL, TACC1, DYNC1I2, GSK3B, CCNE1, PRKD1, APC, TUBB4B, YAP1, SLK, INSR, SRC, OPTN, RAB11FIP5, MAP1LC3A, MAP1B, MAPK3, TUBB4A, SPIN1, BRSK1, KIF2C, AURKA,
H3-3B, KCNAB2, PAK1, SYN1, MARK2, APP, NINL, MARK1, LATS1, TBCB, STAT3, PTPRE, SMAD2, SUGT1, DSN1, MAPT, GAPDH, ADD2, TP53, MAPK8, ADD1, DNM1L, ANXA7, KIF23, EIF4EBP1,
MAPK14, TH, HAUS8, CLIP1, TUBGCP6, ARHGEF2, GATA1, BNIP3, STK4, GSK3A, MAPK9, KLC2, MAPKAPK2, DCP1A, H3-3A, PDCD10, TACC3, CENPT, CACNA1C, APOE, RPS6KB1, RGS19, SNX18, CDK5R1, PDLIM4,
NEUROG2, NEFM, PPP1R12A, DCTN1, CRMP1, MAP9, FMR1, DYNLL1, PTK2, CCNB1, MET, FHIT, INCENP, H2AX, MAP1LC3B, EPB41, NDEL1

Gene set: microtubule-associated-proteins
